Organism: Mus musculus
Source: MSigDB 2026.2.Mm, Mammalian Phenotype Ontology

Members (457):
1600014C10Rik Acan Acbd5 Adcyap1 Adrb2 Afg3l2 Agtpbp1 Aipl1 Alg10 Als2 Ank3 Ap1g1 Arcn1 Arhgap11a Arid1b Arsg Arx Aspm Asrgl1 Atf2 Atoh1 Atoh7 Atp2b2 Atp6v0a1 Atp6v1b1
Atp8a2 Atxn1 Atxn3 Atxn7 B4galt2 Barhl2 Bax Bbs2 Bcar3 Bcl2 Bdnf Bhlhe22 Bmi1 Brinp1 Bsg C1qtnf5 C3 Cachd1 Cacna1a Cacna1f Cacna2d2 Cadps2 Camk4 Carns1 Ccdc88a
Cckar Cdc14a Cdh2 Cdh23 Cdkn1a Cdkn1b Cdkn2d Cep55 Cep63 Cerkl Cers1 Cfap276 Cfap418 Cga Chat Chchd2 Chd7 Chm Chmp1a Chrna1 Chrna4 Chrng Clcc1 Clcf1 Clcn3
Cldn9 Cln3 Clp1 Clrn1 Cnga3 Cngb1 Cngb3 Cntf Cntfr Col11a1 Col25a1 Cox14 Cp Cpap Crb1 Crlf1 Crmp1 Crx Crybb2 Csf1 Csmd3 Ctnna2 Cttnbp2 Cux2 Cx3cr1
Cys1 Dagla Dctn1 Dll1 Dmrta2 Dnmt1 Drd2 Dscam Dscaml1 Dync1h1 E2f1 Ebf2 Efhd1 Egfr Egr1 Egr3 Eif4h Elp2 Emx2 En1 Entpd3 Epg5 Epor Erbb2 Erbb3
Esr2 Etv4 Eya1 Fasl Ferd3l Fev Fgf2 Fgf20 Fgfr1 Fgfr3 Fmo1 Fmr1 Fos Foxg1 Foxn4 Fst Fus Fyn Fzd4 Gal Gas1 Gas2 Gas7 Gbx1 Gdf11
Gdf15 Gdnf Gdpd5 Gfi1 Gfra1 Gh Ghrhr Gigyf2 Git1 Glra1 Gm30731 Golga2 Gphn Grid2 Gsdme Gsx1 Gt(ROSA)26Sor Guca1a Gucy1a1 Gucy2e Herc1 Hes1 Hes5 Heyl Hgf
Hgs Hhat Hipk2 Hivep2 Hmx3 Hoxa2 Hoxb1 Hoxc10 Hr Ift122 Igf1 Igf1r Igfbp3 Immt Impg2 Insm1 Ireb2 Islr2 Jag1 Jag2 Kat6b Katna1 Katnb1 Kcne1 Kcnj6
Kcnq1 Kcnv2 Kidins220 Kif1b Kif20b Kif21a Kif5c Kiss1r Kit Kl Klc2 Klk6 Kmt2d Lama2 Lamb2 Lbx1 Ldhb Lep Lepr Lhx3 Lhx6 Lif Lifr Llgl1 Lmx1a
Lmx1b Lrp8 Lrrk2 Lrrn1 Lyst Magoh Map3k1 Mapk8 Mapt Marveld1 Mbd4 Mecp2 Mef2d Mertk Mif Mir124a-1 Mir124a-1hg Mir582 Mir592 Mir96 Mirc35hg Mitf Morc2a Msx1 Mtnr1a
Myo15a Myo3a Myo6 Myo7a Naglu Ncald Ncam1 Ncoa6 Ndp Nefm Neil3 Nes Neurod1 Neurog2 Ngfr Nkx2-2 Nkx2-9 Nkx6-1 Nmnat2 Nog Notch1 Npc1 Npc2 Npffr1 Nptn
Npy1r Npy2r Nr1h2 Nr2f1 Nr4a3 Nrg1 Nrl Ntf3 Ntf5 Ntrk1 Ntrk2 Ntrk3 Nxnl1 Nxnl2 Oat Olig2 Opa1 Opa3 Otx2 Pantr2 Panx1 Pax2 Pax8 Pcdh9 Pdcd1
Pde6a Pde6b Pde6c Pde6d Pde6g Pdgfrb Pfdn5 Phf21b Phox2a Phox2b Phyh Phyhipl Pi4k2a Pianp Pitx2 Pitx3 Pomgnt1 Pou1f1 Pou3f2 Pou4f2 Pou4f3 Ppt1 Pqbp1 Prdm12 Prdm13
Prkab1 Prnp Prom1 Prop1 Prph2 Prx Psap Psen1 Ptbp2 Ptf1a Ptk7 Ptpn6 Pura Pxdn Ranbp1 Rbfox3 Rbl1 Rd3 Reln Ret Rho Rhot1 Rlbp1 Rnd3 Rnf220
Rora Rorb Rp1 Rp1l1 Rp2 Rpgr Rpl24 Rpl27a Rreb1 Rs1 Rtbdn Scn8a Scyl1 Sdccag8 Sema4a Serpinf1 Shh Six1 Six6 Skor2 Slc12a2 Slc12a7 Slc17a8 Slc18a2 Slc18a3
Slc19a3 Slc1a1 Slc1a3 Slc25a46 Slc26a4 Slc26a5 Slc44a2 Slc4a7 Slc6a3 Slc7a14 Slc9a6 Slk Smn1 Smo Smoc1 Smpd3 Snca Sncg Sod1 Sox10 Sox2 Spock3 Spp1 Spry2 Sqstm1
Srrm4 Stam Stra6 Sumf1 Supt16 Syne2 Tardbp Ten1 Tgfb2 Thrb Tlcd3b Tmem176b Tmem43 Tmprss3 Tnik Trib2 Trim2 Trim71 Trp53 Trp53bp2 Trp73 Trpc3 Tshr Tub Tuba1a
Tulp1 Twnk Tyr Ubb Unc5a Ush1g Ush2a Usp45 Vangl2 Vim Vit Vldlr Vps35 Wdfy3 Wdr45 Wdr62 Wdr81 Whrn Wls Wnt4 Xpo4 Yap1 Zbtb18 Zc4h2 Zdhhc13
Zdhhc17 Zfp106 Zfp212 Zfp423 Zfp521 Zic2 Zranb1

Set: MP_ABNORMAL_NEURON_NUMBER
anomaly in the number of the cells of the nervous system that receive, conduct, and transmit impulses
Exact source: MP:0008946
